Gene set: Human papillomavirus type 90 putative transforming protein E7 (gene: E7)
Species: Homo sapiens
Database: Enrichr library Virus-Host PPI P-HIPSTer 2020
Set type: human proteins that interact, or are predicted to interact, with a virus or viral protein
Resource: http://phipster.org/

Genes (18):
ARHGEF4, ATM, BAG3, ESR1, FN1, GRB2, RB1, RBL1, RBL2, SFN, SRC, VARS1, YWHAB, YWHAE, YWHAG, YWHAH, YWHAQ, YWHAZ
